abnormality of the thorax
Homo sapiens, Harmonizome dataset HPO Gene-Disease Associations

Any abnormality of the thorax (the region of the body formed by the sternum, the thoracic vertebrae and the ribs). (Human Phenotype Ontology, HP_0000765)

Link: http://compbio.charite.de/hpoweb/showterm?id=HP:0000765
Set type: phenotype
Association: gene-phenotype associations by mapping disease genes to disease phenotypes
Measurement: association by data aggregation

Genes (436):
A2ML1 ABCC6 ABCC9 ACAN ACTA1 ACTB ACTG2 ADA ADAMTS10 ADAMTSL2 AGA AGRN AKT1 ALDH18A1 ALDH3A2 ALPL AMER1 ANK1 ANKRD11 ANTXR1 APC AR ARHGAP31 ARID1A ARID1B
ARSB ARVCF ASXL1 ATP6V0A2 ATP7A ATR B3GALT6 B3GAT3 B3GLCT B4GALT7 BANF1 BAZ1B BCOR BICD2 BIN1 BMP1 BMP2 BMPER BPNT2 BRAF BUB1B C19orf12 CALR CANT1 CAPN3
CASR CBL CBS CCBE1 CCDC22 CCDC8 CD96 CDC6 CDT1 CHD7 CHRM3 CHRNA1 CHRND CHRNG CHST14 CHST3 CILK1 CLCN7 CLIP2 COL10A1 COL11A1 COL11A2 COL1A1 COL1A2 COL2A1
COL3A1 COL5A1 COL5A2 COMP COMT CREBBP CRTAP CSPP1 CTLA4 CTNNB1 CTNS CTSK CUL7 CYP21A2 CYP27B1 CYP2R1 DCHS1 DDR2 DES DHCR24 DHCR7 DHODH DLG3 DLL3 DNM2
DOK7 DYM DYNC2H1 DYNC2I1 DYNC2I2 EBP EFEMP2 EFNB1 EIF2AK3 ELN EMD ERCC2 ERCC3 EVC EVC2 EXT1 EXT2 EYA1 EZH2 FAM111A FAM20C FAT4 FBLN5 FBN1 FBN2
FERMT1 FGD1 FGF10 FGFR1 FGFR2 FGFR3 FHL1 FIG4 FKBP10 FKTN FLNA FLNB FMR1 FRAS1 FREM2 FUCA1 FUZ G6PC3 GABRD GALNS GBA1 GDF3 GDF6 GJA1 GLB1
GLE1 GLI3 GNE GNPTAB GNPTG GNS GORAB GP1BB GPC3 GPC4 GPX4 GRIP1 GSC GTF2H5 GTF2I GTF2IRD1 GUSB H19 HACD1 HBA1 HBA2 HBB HDAC6 HDAC8 HES7
HGSNAT HHAT HIRA HLA-B HLA-DPB1 HNF1B HOXD13 HPGD HRAS HSD17B4 HSPG2 IDUA IFT122 IFT140 IFT172 IFT43 IFT80 IGBP1 IGF1R IGF2 IHH IKBKG IL12B INPPL1 IRF6
IRX5 ITGA7 JAG1 JAK2 KANSL1 KAT6B KCNAB2 KCNJ2 KCNJ8 KCNQ1OT1 KCTD1 KDM5C KIF22 KIF7 KLHL41 KLLN KRAS LBR LETM1 LFNG LHX1 LIFR LIG4 LIMK1 LMNA
LMX1B LRP4 LRP5 MAN2B1 MAP2K1 MAP2K2 MATN3 MBTPS2 MECP2 MED12 MEFV MEGF10 MEGF8 MEOX1 MESP2 MGAT2 MGP MLX MMP13 MMP2 MOGS MPL MSX2 MYH3 MYH7
MYL2 NAA10 NAGLU NALCN NEB NEK1 NELFA NEU1 NF1 NFIX NIPBL NKX3-2 NME1 NOG NOTCH2 NOTCH3 NPR2 NRAS NSD2 NSDHL NSUN2 OBSL1 OCRL OFD1 ORC1
ORC4 ORC6 P3H1 PAPSS2 PAX1 PAX3 PCNT PCYT1A PDGFRB PDHX PEX1 PIEZO2 PIGL PIGT PIK3CA PIK3R2 PLOD2 PORCN PPIB PQBP1 PRDM16 PRTN3 PTCH1 PTCH2 PTDSS1
PTEN PTF1A PTH1R PTPN11 PTPN22 PYCR1 RAB33B RAB3GAP2 RAD21 RAF1 RAPSN RBBP8 RBM10 RBM8A RECQL4 RET RFC2 RIN2 RIPK4 RIT1 RMRP RNU4ATAC ROR2 RPS19 RPS6KA3
RUNX2 SALL1 SALL4 SBDS SCARF2 SCN4A SDHB SDHC SDHD SEC23A SELENON SEMA3E SEPTIN9 SERPINH1 SETBP1 SF3B4 SGCB SGCD SGSH SH2B3 SHOC2 SIL1 SKI SLC16A2 SLC17A5
SLC26A2 SLC2A10 SLC34A3 SLC35D1 SLC9A6 SMAD3 SMAD4 SMARCA4 SMARCAL1 SMARCB1 SMARCE1 SMC1A SMC3 SMS SNX10 SOS1 SOST SOX10 SOX11 SOX2 SOX9 SP7 SPRED1 SRCAP SRD5A3
SUFU TBCE TBL2 TBX1 TBX15 TBX3 TBX5 TBX6 TCIRG1 TCTN3 TET2 TGFB2 TGFB3 TGFBR1 TGFBR2 THPO THRB TMCO1 TNFRSF11B TNFRSF1A TNFSF11 TNNT1 TNPO3 TP53 TPM2
TPM3 TRAPPC2 TRIP11 TRPS1 TRPV4 TSC1 TSC2 TTC21B UBA1 UFD1 UPF3B VANGL1 VCP VDR VIPAS39 VPS13B VPS33B VPS37A WAS WASHC5 WDR19 WDR35 WDR81 WIPF1 WNT1
WNT3 WNT5A WNT7A WRN XYLT1 ZBTB16 ZBTB20 ZC4H2 ZDHHC9 ZEB2 ZMPSTE24
